Phenotype: RNA accumulation: decreased (vanillin)
Species: Saccharomyces cerevisiae S288C
Database: Saccharomyces Genome Database phenotype annotations
Parent terms: is a RNA accumulation: decreased

Genes whose perturbation gives this phenotype (1):
- YRR1 (Yrr1p): unspecified, classical genetics, 73.3% decrease in SNQ2 mRNA levels relative to wt under vanillin stress PMID:36899374; unspecified, classical genetics, 90.0% decrease in YOR1 mRNA levels relative to wt under vanillin stress PMID:36899374; unspecified, classical genetics, 11.1% decrease in YOR1 mRNA levels relative to wt under vanillin stress PMID:36899374; 2 more
